Organism: Rattus norvegicus
Source: TISSUES (Jensen lab), knowledge channel; confidence from 1 to 5
Aspect: BrendaTissueOBO

Genes annotated directly: confidence 4, UniProtKB-RC (5):
- Adam7 (ADAM metallopeptidase domain 7)
- Ces5a (carboxylesterase 5A)
- Crisp3 (cysteine-rich secretory protein 3)
- Dnajb9 (DnaJ heat shock protein family (Hsp40) member B9)
- Sod3 (superoxide dismutase 3)

Term: epididymis
A system of ductules emerging posteriorly from the testis that holds sperm during maturation and that forms a tangled mass before uniting into a single coiled duct which is continuous with the vas deferens.
Identifier: BTO:0000408
Parent terms: is a internal male genital organ
